Organism: Homo sapiens
Source: ENCORI (starBase), predicted sites supported by Argonaute CLIP-seq

Targets (621):
ABCD3 ABHD2 ABL2 ABLIM1 AC015813.2 AC118553.2 ACADM ACOX1 ADAM10 ADAMTS1 ADAMTS9 ADARB1 ADNP ADRB1 ADSS2 AGO1 AGO2 AHR AK2 AKAP12 AKT1 AKT2 AL121758.1 AL139353.1 AL365205.1
ALDH3A2 ANK2 ANKH ANKRD46 ANKRD49 ANKRD52 ANKS1B ANTXR1 ANXA7 AP3M1 ARFGEF3 ARHGAP12 ARHGEF12 ARHGEF6 ARID1A ARID3B ARID5B ARIH1 ARL6IP6 ASAP2 ATAD1 ATL2 ATOSA ATP13A3 ATP2B1
ATP2B2 ATP5MF ATP6V1C1 ATP8B2 AUNIP AZIN1 B4GALT5 B4GAT1 BASP1 BEND3 BICC1 BMI1 BNIP2 BRD4 BRI3BP BRMS1L BRWD1 BTBD1 BTG2 BTRC C11orf87 C4orf33 CACNB2 CACUL1 CADM2
CADM3 CALCRL CAPN2 CAPN7 CASP3 CASP7 CBX5 CC2D1A CCDC28A CCDC9B CCND1 CCND2 CCNYL1 CCSAP CCSER2 CD164 CD44 CDC42BPA CDH1 CDH8 CDK9 CDON CDR2L CDYL CEBPZOS
CECR2 CELF2 CEP55 CERK CERS6 CFL2 CGNL1 CHD7 CHMP3 CHUK CLASP1 CLCC1 CLDN1 CLIP1 CNN3 CNOT2 CNOT6L COA4 COIL COL2A1 COL5A2 COQ9 CORO1C CPEB2 CPEB3
CPS1 CRACDL CREB3L3 CREBL2 CRK CTCF CTSS CXCL12 CXCL8 CXXC5 CYB561 CYCS CYLD DAB2 DAZAP1 DCAF10 DCBLD2 DCP1A DCP2 DCUN1D4 DDAH1 DDX18 DDX3X DDX6 DENR
DERL2 DHX15 DHX33 DICER1 DLG2 DLX1 DNAJB1 DNMBP DYNC1LI1 DYNLT3 DYRK1A EAF1 EFR3A EGLN3 EIF3J ELF2 ELMOD2 ENDOD1 ENPP6 EPAS1 EPHA4 ERF ERG ERP44 ESF1
ESR1 ESYT2 ETNK1 EXOC6B EXOC7 F3 FAF2 FAM124B FAM135A FAM199X FAM20B FAM3C FBN1 FBXW7 FERMT2 FHIP2A FLOT2 FLRT2 FLRT3 FNBP4 FNIP2 FOSB FOXC1 FOXJ2 FOXJ3
FOXRED2 FRS2 FSTL1 FURIN FYN FYTTD1 GAB1 GADD45B GAS7 GATM GBA2 GJA1 GJC1 GLS GLUD1 GLYATL1 GMDS GNA13 GNG12 GOLM2 GREB1 GRPEL2 GSE1 GSK3B GXYLT1
HBEGF HBP1 HEATR5A HEG1 HERC1 HEXB HID1 HK1 HMGA2 HNRNPH2 HNRNPH3 HOXD1 HPCAL4 IGF1R IKZF2 IL24 INPP4A INSIG1 INTS6L IPO8 IQSEC1 IRAK3 IREB2 IRX2 ITGA2
ITGA4 KALRN KAT7 KBTBD8 KCNJ2 KCTD10 KCTD3 KIF3A KLF16 KLHL5 KMT2D KPNA4 KPNB1 KRAS LAPTM4A LAPTM5 LARP4B LASP1 LEF1 LHFPL2 LIMK1 LIMS1 LIN7C LMO3 LNPK
LPGAT1 LPP LRRC19 LRRC58 LSM10 LTBP2 LUC7L2 LYPLA1 LYRM2 MAGT1 MAP3K1 MAP3K2 MAP3K9 MAPK1 MARS1 MBD6 MBLAC2 MBNL1 MCC MDM4 MECOM MEF2D METAP2 MEX3A MGA
MIER1 MIMS2 MINDY2 MIS12 MITF MKI67 MKNK2 MOB4 MRPS21 MRTFA MSANTD4 MSN MTAP MTPN MTX3 MXD1 MYO1B MZT1 NAA50 NAP1L4 NAV1 NCKAP1 NCOA1 NCR3LG1 NDST1
NEDD4 NEK6 NF2 NFAT5 NFIA NFIB NFKB1 NFYA NHSL3 NKAPD1 NKX3-1 NOL11 NPAS2 NPAS3 NPM1 NR1D2 NR2C2 NR5A2 NRBP1 NRIP1 NSD2 NT5DC1 NUCLEOLIN NUMB NUP160
NUP50 ODR4 OGA ONECUT2 OSTM1 PACC1 PAK1 PCMT1 PCOLCE2 PCP4 PDCD6IP PDE4A PDE4D PDGFRA PDIK1L PDP2 PEDS1-UBE2V1 PEX13 PFN2 PGAP1 PHACTR4 PHF12 PHLPP1 PI4KA PIK3C2A
PIK3CA PIK3R1 PIKFYVE PIP5K1C PKD2 PLEKHB2 PLEKHG1 PNPO PNRC1 PNRC2 POLR1B PPHLN1 PPIP5K2 PPP1R12B PPP1R14B PPP1R15B PPP1R2 PPP2CA PPP4R3A PRDM1 PRELID3B PREPL PRKX PROCR PROSER1
PRRC1 PRRC2C PRSS23 PTEN PTGER4 PTGES PTGS2 PTMA PTPN3 PUM1 PUM2 PURB PURG PXN QRFPR RAB12 RAB22A RAB30 RAB35 RAB5A RAB5B RAB8B RAD23B RANBP9 RAPH1
RASSF3 RBAK RBFOX1 RBFOX2 RBM12 RBM24 RBM25 RBMS1 RBPJ RDH10 RECK RECQL REEP5 RELL1 RFX7 RGS5 RHOQ RIT1 RNF135 RNF44 RNFT2 ROBO1 RPL36A-HNRNPH2 RPRD1B RPS6KA3
RRP1B RUFY2 RXRA RYBP SAMD4A SATB1 SATB2 SCARB2 SCML1 SCML2 SCN8A SEC16A SEC23A SEC24A SEC24D SEC61A1 SEPTIN11 SEPTIN7 SERPINB8 SETD5 SETD7 SGK1 SH3D19 SH3PXD2A SHC1
SHISA5 SHMT1 SHOC2 SIM2 SKIDA1 SKIL SLC1A2 SLC1A3 SLC23A2 SLC25A36 SLC25A46 SLC2A13 SLC30A4 SLC35A5 SLC35E1 SLC38A1 SLC39A10 SLC44A1 SLC46A3 SLC5A3 SLC71A1 SLC9A2 SLK SMAD4 SMAD5
SMC1A SMCHD1 SMCO4 SNRK SNTB2 SNX16 SNX9 SOCS3 SOX5 SPATS2L SPECC1L SPIN1 SPIN4 SPIRE1 SPRED2 SPRTN SPTAN1 SPTBN1 SQSTM1 SREK1 SRRM1 SRSF1 SRSF2 SRXN1 SSBP1
SSR2 STARD7 STAT2 STC2 STX3 SUB1 SURF4 SYNCRIP TAB1 TAB2 TACC1 TBCA TCF12 TENT5A TGFBR2 TGOLN2 THRB TIMM10B TLK1 TM4SF1 TMCC1 TMEM123 TMEM135 TMEM167A TMEM43
TMEM64 TMEM86A TMX4 TNPO1 TNRC6A TOB2 TOMM6 TP53INP1 TPM1 TRIB3 TRIM13 TRIM2 TRIM65 TRIP11 TSC22D2 TTC3 TWIST1 UBE2H UBE2K UBE2R2 UBE2V1 UBE3A UBP1 UBR5 UFC1
UGCG UGP2 USP14 USP42 VAPA VCF1 VGLL4 VHL VLDLR VMP1 VPS26B WAPL WDR1 WEE1 XPO4 XPR1 XRCC2 XRN1 YIPF5 YWHAE YWHAG YWHAH YWHAZ ZBTB18 ZBTB33
ZBTB44 ZC3H4 ZCCHC24 ZCRB1 ZDHHC2 ZDHHC3 ZEB1 ZEB2 ZFP36 ZFP91 ZNF148 ZNF257 ZNF260 ZNF292 ZNF320 ZNF337 ZNF529 ZNF585A ZNF664 ZNF697 ZNF91

microRNA: hsa-miR-508-3p
